microRNA set: S-methylmethionine-homocysteine S-methyltransferase activity (GO:0061627)
Species: Mus musculus
Database: miEAA, GO Annotations indirect mature

microRNAs (3):
mmu-miR-1192, mmu-miR-128-3p, mmu-miR-495-3p
